Organism: Homo sapiens
Source: miEAA, GO Annotations indirect mature

microRNAs (23):
hsa-miR-3689c, hsa-miR-30b-3p, hsa-miR-7106-5p, hsa-miR-6871-5p, hsa-miR-424-5p, hsa-miR-3689b-3p, hsa-miR-149-3p, hsa-miR-208b-5p, hsa-miR-503-5p, hsa-miR-6780a-5p, hsa-miR-1273h-5p, hsa-miR-7153-3p, hsa-miR-335-5p, hsa-miR-6799-5p, hsa-miR-3689a-3p, hsa-miR-199a-5p, hsa-miR-4728-5p, hsa-miR-6883-5p, hsa-miR-208a-5p, hsa-miR-552-5p, hsa-miR-6785-5p, hsa-miR-6779-5p, hsa-miR-191-5p

microRNA set: positive regulation of ATF6-mediated unfolded protein response (GO:1903893)
